Organism: Homo sapiens
Source: Harmonizome dataset GeneSigDB Published Gene Signatures
Set type: PubMedID
Association: gene-PubMedID associations by PubMedID of publication reporting gene signature
Measurement: association by data aggregation

Genes (113):
- ADAMTS1 (ADAM metallopeptidase with thrombospondin type 1 motif 1)
- ADAMTS15 (ADAM metallopeptidase with thrombospondin type 1 motif 15)
- ANO9 (anoctamin 9)
- AREG (amphiregulin)
- AURKA (aurora kinase A)
- AURKB (aurora kinase B)
- BCL2 (BCL2 apoptosis regulator)
- BDH2 (3-hydroxybutyrate dehydrogenase 2)
- BIRC5 (baculoviral IAP repeat containing 5)
- BMF (Bcl2 modifying factor)
- BRCA1 (BRCA1 DNA repair associated)
- BTG2 (BTG anti-proliferation factor 2)
- BUB1 (BUB1 mitotic checkpoint serine/threonine kinase)
- C3 (complement C3)
- CCNB1 (cyclin B1)
- CCNE1 (cyclin E1)
- CCNE2 (cyclin E2)
- CCNF (cyclin F)
- CDC25C (cell division cycle 25C)
- CDC6 (cell division cycle 6)
- CDK2 (cyclin dependent kinase 2)
- CEBPD (CCAAT enhancer binding protein delta)
- CELSR2 (cadherin EGF LAG seven-pass G-type receptor 2)
- CHEK1 (checkpoint kinase 1)
- CHEK2 (checkpoint kinase 2)
- CKAP2 (cytoskeleton associated protein 2)
- COL15A1 (collagen type XV alpha 1 chain)
- COL1A1 (collagen type I alpha 1 chain)
- COL8A1 (collagen type VIII alpha 1 chain)
- CTNNAL1 (catenin alpha like 1)
- CTSA (cathepsin A)
- CTSB (cathepsin B)
- CYP2F1 (cytochrome P450 family 2 subfamily F member 1)
- DHFR (dihydrofolate reductase)
- ECT2 (epithelial cell transforming 2)
- EFNA1 (ephrin A1)
- EPGN (epithelial mitogen)
- EPSTI1 (epithelial stromal interaction 1)
- ETV4 (ETS variant transcription factor 4)
- FGF18 (fibroblast growth factor 18)
- FGFR2 (fibroblast growth factor receptor 2)
- FLT1 (fms related receptor tyrosine kinase 1)
- FMO2 (flavin containing dimethylaniline monoxygenase 2)
- FRAT2 (FRAT regulator of Wnt signaling pathway 2)
- GADD45B (growth arrest and DNA damage inducible beta)
- GHR (growth hormone receptor)
- GJD3 (gap junction protein delta 3)
- GLB1L (galactosidase beta 1 like)
- HMGN5 (high mobility group nucleosome binding domain 5)
- HMOX1 (heme oxygenase 1)
- HSP90B1 (heat shock protein 90 beta family member 1)
- HYAL3 (hyaluronidase 3)
- ID1 (inhibitor of DNA binding 1)
- ID4 (inhibitor of DNA binding 4)
- IGFBP5 (insulin like growth factor binding protein 5)
- IL7 (interleukin 7)
- KIF11 (kinesin family member 11)
- KIF23 (kinesin family member 23)
- KIT (KIT proto-oncogene, receptor tyrosine kinase)
- LGALS9 (galectin 9)
- LIFR (LIF receptor subunit alpha)
- LTF (lactotransferrin)
- MAP2K6 (mitogen-activated protein kinase kinase 6)
- MAP4K4 (mitogen-activated protein kinase kinase kinase kinase 4)
- MCM3 (minichromosome maintenance complex component 3)
- MCM8 (minichromosome maintenance 8 homologous recombination repair factor)
- MKI67 (marker of proliferation Ki-67)
- MMP1 (matrix metallopeptidase 1)
- MMP11 (matrix metallopeptidase 11)
- MMP15 (matrix metallopeptidase 15)
- MMP3 (matrix metallopeptidase 3)
- MTBP (MDM2 binding protein)
- MUC1 (mucin 1, cell surface associated)
- MYCN (MYCN proto-oncogene, bHLH transcription factor)
- NAA80 (N-alpha-acetyltransferase 80, NatH catalytic subunit)
- NEUROG1 (neurogenin 1)
- NOTCH1 (notch receptor 1)
- NOX4 (NADPH oxidase 4)
- NRP2 (neuropilin 2)
- OIT3 (oncoprotein induced transcript 3)
- OSM (oncostatin M)
- OSMR (oncostatin M receptor)
- PCDH12 (protocadherin 12)
- PDCD11 (programmed cell death 11)
- PDGFRA (platelet derived growth factor receptor alpha)
- PF4 (platelet factor 4)
- PINK1 (PTEN induced kinase 1)
- PLAUR (plasminogen activator, urokinase receptor)
- PPP2R2B (protein phosphatase 2 regulatory subunit Bbeta)
- PRC1 (protein regulator of cytokinesis 1)
- PRKCG (protein kinase C gamma)
- PTGER1 (prostaglandin E receptor 1)
- RAD18 (RAD18 E3 ubiquitin protein ligase)
- RBL1 (RB transcriptional corepressor like 1)
- S100A14 (S100 calcium binding protein A14)
- SAXO6 (stabilizer of axonemal microtubules 6)
- SKP2 (S-phase kinase associated protein 2)
- SLPI (secretory leukocyte peptidase inhibitor)
- SMC2 (structural maintenance of chromosomes 2)
- SP2 (Sp2 transcription factor)
- STAT1 (signal transducer and activator of transcription 1)
- SULT1A1 (sulfotransferase family 1A member 1)
- SULT1E1 (sulfotransferase family 1E member 1)
- TIMP2 (TIMP metallopeptidase inhibitor 2)
- TIMP3 (TIMP metallopeptidase inhibitor 3)
- TLR2 (toll like receptor 2)
- TNFSF10 (TNF superfamily member 10)
- TOP2A (DNA topoisomerase II alpha)
- TP53INP1 (tumor protein p53 inducible nuclear protein 1)
- TRAF1 (TNF receptor associated factor 1)
- VILL (villin like)
- WNT5B (Wnt family member 5B)
- XRCC2 (X-ray repair cross complementing 2)

Gene list: 17638894-Table1
Study: PMID:17638894
Link: http://genesigdb.org/genesigdb/signaturedetail.jsp?signatureId=17638894-Table1
